Compound: dicumarol
Species: Homo sapiens
Database: DSigDB
Evidence: PubChem bioassay activity

Targets (6):
- PPARG (peroxisome proliferator activated receptor gamma)
- ESR1 (estrogen receptor 1): Ratio Potency (uM) 2.56454 uM; Potency 5.1169 uM
- CYP2C9 (cytochrome P450 family 2 subfamily C member 9): Potency 0.0251 uM
- ALDH1A1 (aldehyde dehydrogenase 1 family member A1): Potency 6.3096 uM
- CYP1A2 (cytochrome P450 family 1 subfamily A member 2)
- NFE2L2 (NFE2 like bZIP transcription factor 2): Ratio Potency (uM) 3.61604 uM; Potency 7.4972 uM
